# ATP sensitive Potassium channels

Organism: Rattus norvegicus
Source: Reactome, Enrichment Map gene sets
Note: members projected from human orthologs

Genes (4):
Abcc8 Abcc9 Kcnj11 Kcnj8

Identifier: R-RNO-1296025.1
